Organism: Homo sapiens
Source: Probes & Drugs

Targets (4):
- RAB9A (RAB9A, member RAS oncogene family): biochemical pActivity 5.45
- RECQL (RecQ like helicase): biochemical pActivity 5.05
- ALDH1A1 (aldehyde dehydrogenase 1 family member A1): biochemical pActivity 4.4
- FTL (ferritin light chain): biochemical pActivity 4.55

Compound: WAY-359956
